Organism: Rattus norvegicus
Source: Rat Genome Database disease ontology annotations
Evidence codes: ISO sequence orthology

Genes annotated directly (1):
- Gjb2 (gap junction protein, beta 2): ISO from CTD; ISO from OMIM; ISO from ClinVar PMID:10049954; 3 more

Disease: Vohwinkel syndrome
A syndrome characterized by severe, honeycomb-patterned palmoplantar keratosis, constrictions on the fingers and toes leading to autoamputation and mild to moderate congenital sensorineural hearing loss that has material basis in heterozygous mutation in the GJB2 gene on chromosome 13q12.11.
Identifier: DOID:0111339
Synonyms: congenital deafness with keratopachydermia and constrictions fo fingers and toes; congenital deafness with keratopachydermia and constrictions of fingers and toes; keratoderma hereditarium mutilans; KHM; mutilating keratoderma; mutilating keratoderma of Vohwinkel
Parent terms: is a autosomal dominant disease; is a sensorineural hearing loss; is a syndrome; is a palmoplantar keratosis; is a Congenital Hand Deformities; is a Multiple Abnormalities
